# interleukin-17A-mediated signaling pathway

Organism: Xenopus tropicalis
Source: Gene Ontology annotations
Aspect: biological process
Evidence codes: IEA electronic annotation

The series of molecular signals initiated by interleukin-17A binding to its receptor on the surface of a target cell, and ending with the regulation of a downstream cellular process, e.g. transcription.

Genes annotated directly (2):
- LOC105947414 (adapter protein CIKS): acts upstream of or within, IEA
- traf3ip3 (TRAF3 interacting protein 3): acts upstream of or within, IEA

Identifier: GO:0038173
Synonyms: IL-17A-mediated signaling pathway; IL17A signaling pathway; interleukin-17A-mediated signalling pathway
Parent terms: is a cytokine-mediated signaling pathway
